Relations of Homo sapiens SLC7A4 in curated interaction databases, through Pathway Commons

SLC7A4 interacts with ERBB2 (IntAct/BioGRID) [PMID 31980649].